Organism: Caenorhabditis elegans
Source: WormEnrichr library RNAi Phenotypes WormBase 2018
Set type: genes associated with a phenotype

Genes (28):
abu-15, abu-6, abu-7, abu-8, atfs-1, cbs-1, cox-5B, cyc-1, dnj-7, ire-1, letm-1, lgx-1, mlst-8, mrpl-1, ndub-7, nhr-25, pek-1, pqn-54, pxf-1, rack-1, rege-1, sgk-1, spl-1, T02H6.11, uggt-1,
uggt-2, xbp-1, zoo-1

Gene list: developmental delay WBPhenotype:0000848
